Set: growth
Species: Homo sapiens
Database: Harmonizome dataset GO Biological Process Annotations 2015
Description: The increase in size or mass of an entire organism, a part of an organism or a cell. (Gene Ontology, GO_0040007)
Link: http://amigo.geneontology.org/amigo/term/GO:0040007
Set type: biological process

Genes (332):
TP53, S1PR1, ERCC1, SEC61A1, CCNB2, AR, SLC12A2, FGFR2, SPRY1, SRF, SPRY2, LAMTOR2, ULK2, BMP4, WNT3A, RMI1, SMAD4, PDGFB, ENOX2, GDF6, DICER1, APBA1, WNT7B, BMPR1A, CAV3,
PKDCC, SHBG, FGF1, WDR48, ROBO1, KDM6A, DMBX1, ATAD3A, BMP5, SMAD3, MTPN, BIN3, ITGAV, BMP2, ROS1, RARG, ATP6V0E2, LAMB2, LRP4, SGMS1, PAX7, USP9X, GLI3, ERCC6, GDF9,
GATA3, PRKCZ, GIGYF2, NUPR1, PYGO2, PPP1R13L, NOP58, CAMK2D, UBE3A, UBTFL1, LHX2, INHBE, NDN, STK40, STIL, IGFBP5, PPP3CB, NINJ1, OPA3, IGFBP1, SAFB, ARID5B, ADD1, LAMTOR1, SLC3A2,
EVC, ENTPD5, P3H1, MSX2, TAL2, ITGB3, SEMA7A, RARB, CACNA1A, ACTA1, CDK5, PRMT2, PGLYRP4, PAK5, NLGN3, AURKA, SLITRK1, TNKS2, SOCS5, FOXP2, SLIT1, EPB41L5, MAP1B, PAK4, IGF1,
TEC, SOX9, NLGN4X, XRN2, RPTOR, XRCC2, FGF10, TYMS, HOXA11, GDF11, RBBP6, EN1, CYFIP1, MED12, VPS54, SHH, BNC2, ADAM15, GLI2, IQGAP1, RC3H2, EIF4H, SLIT2, BMP7, CHRNA1,
CHRND, CCL11, DCX, SMO, GDF5, KAT2A, GDF1, GDF3, BMP8B, MAP2K4, TNS2, TCF7L2, NRP2, RASGRP4, KLK6, NOTCH1, SLC9A1, RSPO2, PCNT, HOXD13, COBL, NBN, BMP8A, NUBP1, SMARCA4,
LEFTY1, RDH10, GATM, GNAS, MESP1, RARA, ASPM, HEG1, DGKD, INHBC, CDKN1C, TGFBR3, SLC25A25, SLC1A2, TGFB1, CFLAR, CYP19A1, PGLYRP2, ZMIZ1, ABL1, PTPN11, KDF1, HNF1B, BMP3, SLC12A5,
ADRA1B, NOTCH2, MAPT, ULK1, TTC8, KIF26B, ETNK2, GAS1, NDEL1, NODAL, CTC1, BMP6, ACVR2B, LHX1, BCL2, EMP3, MEX3C, AGT, DUOX2, ERCC2, HHEX, TBX2, ESR1, TGFBR2, LARGE1,
PLAC1, SELENOP, G6PC1, HELT, IHH, EDN1, PGLYRP3, CADM1, CSF1, SLITRK6, FOXO3, TM4SF4, NDRG4, INHBB, GDF2, ZFP36L1, SOX15, ERBIN, SP2, FKBP8, SOX2, GPR149, NINJ2, FLVCR1, KLF2,
SMAD2, IL6, ZNF830, HOXA5, TGFB3, CDKL3, CELA1, ADM, HOXD11, ANKRD11, VEGFA, TNN, DCLK1, PTEN, SALL1, TBCE, GAP43, MYF6, NRP1, PLEKHA1, PDE4D, CHST11, TMTC3, GPX1, PGLYRP1,
CLIC4, SOX10, FGFR3, ALKBH1, POU4F3, SLIT3, ARIH2, GJA1, SPTBN2, KMT2D, DVL1, IL7R, LRP6, BDNF, SIK3, MSTN, BCL2L1, POU4F2, INHBA, APBA2, WDTC1, TNC, GDF10, NDUFS6, XPA,
CCNG1, PLG, TGFB2, PLAG1, SEMA3F, ATF5, NDNF, RFTN1, ITGB1, CNTF, WWTR1, APOA5, GPD2, DHCR7, ERBB4, PEG3, RAPH1, DDR2, STRA6, AGTR2, GSN, ATP6V0E1, EMP1, CCNB1, APOD,
ADRA1A, ENO3, DDX5, NCOA3, LEFTY2, MYOCD, UNC79, GRHL2, PTHLH, PRLR, ICMT, LY6E, NIPBL, CCM2L, CDC42, ST6GAL2, GATA4, PTK7, CPQ, EYS, PSAP, GDF7, SLC9A6, CCM2, APP,
SEMA3A, MTOR, EMX1, VCL, RRAGC, LMX1B, OSTN
